SET (SET nuclear proto-oncogene)
Homo sapiens, ChIP-Atlas target genes

Method: ChIP-seq peaks within 1 kb of the transcription start site, averaged over public experiments; at most 1,000 genes are listed

Genes ranked by mean peak score (29):
H2BC12, H2AC12, H2AZ1, H2BC12L, MTRNR2L2, TFF1, NPAS4, MTRNR2L8, VPS53, GREB1, SNX16, PGK1, H2BC17, H2AC17, H2BC15, H2AC15, USP17L5, USP17L30, USP17L29, USP17L28, USP17L27, USP17L26, USP17L25, USP17L24, TPD52L1,
MICOS10-NBL1, MICOS10, RNF223, ANKRD2
